TEX9 (Homo sapiens): relations recorded in curated interaction databases

TEX9 interacts with ANAPC2 (BioGRID) [PMID 34079125]; ARL10 (BioGRID) [PMID 35844135]; ATG16L1 (BioGRID) [PMID 37689310]; CCDC112 (IntAct/BioGRID) [PMID 16189514, 26186194, 28514442, 33961781]; CCDC14 (BioGRID) [PMID 34079125]; CCDC148 (IntAct/BioGRID) [PMID 26186194, 28514442, 33961781]; CCHCR1 (IntAct/BioGRID) [PMID 32296183]; CDK5RAP2 (IntAct/BioGRID) [PMID 34079125, 35709258]; CEP128 (IntAct/BioGRID) [PMID 26638075]; CEP135 (IntAct/BioGRID) [PMID 26638075, 34079125]; CEP63 (IntAct/BioGRID) [PMID 26638075]; CLIP1 (BioGRID) [PMID 34079125]; DISC1 (BioGRID) [PMID 33961781]; GOLGA2 (IntAct/BioGRID) [PMID 26871637]; GSTA5 (IntAct/BioGRID) [PMID 32296183]; KDM1A (IntAct/BioGRID) [PMID 23455924, 32296183, 34079125]; KIF1B (BioGRID) [PMID 29395067]; KRT19 (BioGRID) [PMID 34079125]; MIB1 (BioGRID) [PMID 31462741]; NDC80 (BioGRID) [PMID 34079125]; NIN (BioGRID) [PMID 28718761]; NINL (BioGRID) [PMID 28718761]; NOL4 (IntAct/BioGRID) [PMID 26186194, 28514442, 32296183, 33961781]; NOL4L (IntAct/BioGRID) [PMID 26186194, 28514442, 33961781]; NXF1 (IntAct/BioGRID) [PMID 32296183].
TEX9 interacts with PCM1 (IntAct/BioGRID) [PMID 26638075, 34079125]; PEX14 (BioGRID) [PMID 34079125]; PPP1R13B (IntAct/BioGRID) [PMID 32296183]; PRKN (BioGRID) [PMID 35256949]; RET (BioGRID) [PMID 26638075, 34079125]; RINT1 (BioGRID) [PMID 26871637]; SPICE1 (IntAct/BioGRID) [PMID 26638075]; SYCE1 (BioGRID) [PMID 33961781]; SYNPO (HPRD) [PMID 16189514]; TXNDC9 (IntAct/BioGRID) [PMID 32296183]; VASP (BioGRID) [PMID 34079125]; VIM (BioGRID) [PMID 34079125]; VPS33B (BioGRID) [PMID 29778605].